Organism: Mus musculus
Source: miEAA, miRWalk GO mature

microRNAs (4):
mmu-miR-130a-3p mmu-miR-146a-5p mmu-miR-1a-3p mmu-miR-34a-5p

microRNA set: GO0003192 mitral valve formation
